Organism: Macaca mulatta
Source: Gene Ontology annotations
Aspect: molecular function
Evidence codes: IBA biological aspect of ancestor; IEA electronic annotation

Genes annotated directly (4):
- H9H5Q1: enables, IEA
- SRP14 (signal recognition particle 14): enables, IEA
- SRP54 (signal recognition particle 54): enables, IBA; IEA
- SRP68 (signal recognition particle 68): enables, IEA

GO term: endoplasmic reticulum signal sequence receptor activity
Binding to an endoplasmic reticulum signal peptide, a short stretch of amino acids found in a protein that acts as a signal to localize the protein to the endoplasmic reticulum.
Identifier: GO:0030942
Synonyms: ER signal peptide binding
Parent terms: is a signal sequence receptor activity
